Organism: Mus musculus
Source: Mouse Genome Informatics, Mammalian Phenotype annotations of single-gene genotypes

Genes whose perturbation gives this phenotype (39):
- Adgrv1 (adhesion G protein-coupled receptor V1): Adgrv1<tm1Pwh>/Adgrv1<tm1Pwh> PMID:16775142; Adgrv1<tm2Msat>/Adgrv1<tm2Msat> PMID:17295842
- Alg10 (ALG10 alpha-1,2-glucosyltransferase): Alg10b<nse5>/Alg10b<nse5> PMID:24303013
- Atp2b2 (ATPase, Ca++ transporting, plasma membrane 2): Atp2b2<dfw>/Atp2b2<dfw> PMID:11124466; Atp2b2<tm1Ges>/Atp2b2<tm1Ges> PMID:16529873
- Cacna1d (calcium channel, voltage-dependent, L type, alpha 1D subunit): Cacna1d<tm1Hssh>/Cacna1d<tm1Hssh> PMID:15357422
- Casp3 (caspase 3): Casp3<tm1Kin>/Casp3<tm1Kin> PMID:11374883
- Cdc14a (CDC14 cell division cycle 14A): Cdc14a<tm1a(EUCOMM)Hmgu>/Cdc14a<tm1a(EUCOMM)Hmgu> PMID:29293958; Cdc14a<tm1a(EUCOMM)Hmgu>/Cdc14a<tm1b(EUCOMM)Hmgu> PMID:29293958; Cdc14a<tm1b(EUCOMM)Hmgu>/Cdc14a<tm1b(EUCOMM)Hmgu> PMID:29293958; 1 more
- Cdh23 (cadherin related 23 (otocadherin)): Cdh23<sals>/Cdh23<sals> PMID:19270079; Cdh23<12J>/Cdh23<12J> PMID:20644563
- Cdkn2d (cyclin dependent kinase inhibitor 2D): Cdkn2d<tm1Maro>/Cdkn2d<tm1Maro> PMID:12717441
- Cep78 (centrosomal protein 78): Cep78<em2Gpt>/Cep78<em2Gpt> PMID:36206347
- Chd7 (chromodomain helicase DNA binding protein 7): Chd7<Gt(S20-7E1)Sor>/Chd7<+> PMID:21875659
- Cib2 (calcium and integrin binding family member 2): Cib2<tm1.1Aela>/Cib2<tm1.1Aela> PMID:29084757
- Clrn1 (clarin 1): Clrn1<tm1.1Kuna>/Clrn1<tm1.1Kuna> PMID:19414487; Clrn1<tm1.2Ugpa>/Clrn1<tm1.2Ugpa> PMID:29985171
- Gata3 (GATA binding protein 3): Gata3<tm1Gsv>/Gata3<+> PMID:15994092
- Grid1 (glutamate receptor, ionotropic, delta 1): Grid1<tm1Jnz>/Grid1<tm1Jnz> PMID:17438141
- Ildr1 (immunoglobulin-like domain containing receptor 1): Ildr1<Gt(D178D03)Wrst>/Ildr1<Gt(D178D03)Wrst> PMID:25217574
- Kcnma1 (potassium large conductance calcium-activated channel, subfamily M, alpha member 1): Kcnma1<tm1Ruth>/Kcnma1<tm1Ruth> PMID:15328414
- Kcnq1 (potassium voltage-gated channel, subfamily Q, member 1): Kcnq1<tm2Kpfe>/Kcnq1<tm2Kpfe> PMID:15498462
- Kcnq4 (potassium voltage-gated channel, subfamily Q, member 4): Kcnq4<tm1.2Tjj>/Kcnq4<tm1.2Tjj> PMID:16437162
- Loxhd1 (lipoxygenase homology domains 1): Loxhd1<sba>/Loxhd1<sba> PMID:19732867
- Mkks (McKusick-Kaufman syndrome): Mkks<Gt(OST367255)Lex>/Mkks<Gt(OST367255)Lex> PMID:16170314
- Myo15a (myosin XVA): Myo15a<tm1.1Jebd>/Myo15a<tm1.1Jebd> PMID:26302205
- Myo7a (myosin VIIA): Myo7a<polka>/Myo7a<polka> PMID:20016096
- Pcdh15 (protocadherin 15): Pcdh15<tm2.1Mll>/Pcdh15<tm2.1Mll> PMID:21427143
- Pou1f1 (POU domain, class 1, transcription factor 1): Pou1f1<dw>/Pou1f1<dw> PMID:19176829
- Ripor2 (RHO family interacting cell polarization regulator 2): Ripor2<tm1(KOMP)Vlcg>/Ripor2<tm1(KOMP)Vlcg> PMID:27269051
- S1pr2 (sphingosine-1-phosphate receptor 2): S1pr2<tm1Rlp>/S1pr2<tm1Rlp> PMID:17284444
- Slc26a5 (solute carrier family 26, member 5): Slc26a5<tm1Jnz>/Slc26a5<tm1Jnz> PMID:15478431
- Sobp (sine oculis binding protein): Sobp<jc>/Sobp<jc> PMID:16962269
- Strc (stereocilin): Strc<tm1Ugds>/Strc<tm1Ugds> PMID:18849963
- Tecta (tectorin alpha): Tecta<tm1Gpr>/Tecta<tm1Gpr> PMID:11087000; Tecta<tm1.1Ogha>/Tecta<tm1.1Ogha> PMID:20142329
- Thrb (thyroid hormone receptor beta): Thrb<tm4Few>/Thrb<tm4Few> PMID:12925699
- Tmprss3 (transmembrane protease, serine 3): Tmprss3<m1Ingm>/Tmprss3<m1Ingm> PMID:21454591
- Tmtc4 (transmembrane and tetratricopeptide repeat containing 4): Tmtc4<tm1(KOMP)Vlcg>/Tmtc4<tm1(KOMP)Vlcg> PMID:30188326
- Tnfrsf11b (tumor necrosis factor receptor superfamily, member 11b (osteoprotegerin)): Tnfrsf11b<tm1Khs>/Tnfrsf11b<tm1Khs> PMID:16467704
- Tomt (transmembrane O-methyltransferase): Tomt<m1Btlr>/Tomt<m1Btlr> PMID:18794526
- Ush1g (USH1 protein network component sans): Ush1g<tm1.2Ugds>/Ush1g<tm1.2Ugds> PMID:21436032
- Usp53 (ubiquitin specific peptidase 53): Usp53<mbo>/Usp53<mbo> PMID:26609154
- Wfs1 (wolframin ER transmembrane glycoprotein): Wfs1<tm1.1Bedel>/Wfs1<tm1.1Bedel> PMID:37386014
- Whrn (whirlin): Whrn<tm1Tili>/Whrn<tm1Tili> PMID:20502675; Whrn<tm1b(EUCOMM)Wtsi>/Whrn<tm1b(EUCOMM)Wtsi> PMID:27117407

Phenotype: absent distortion product otoacoustic emissions
failure to create mechanical distortions in the inner ear when two primary tones are presented, indicating failure of outer hair cells to amplify basilar membrane motion
Identifier: MP:0004737
Synonyms: absent DPOAEs
Parent terms: is a abnormal distortion product otoacoustic emission
